microRNA set: Ctr9
Species: Mus musculus
Database: miEAA, NPInter mature

microRNAs (2):
mmu-miR-381-3p, mmu-miR-539-3p
